SP2 (Sp2 transcription factor)
Homo sapiens, ChEA3 tissue library, fibroblast

Content: genes co-expressed with the factor in samples of this tissue

Co-expressed genes (300):
RIPOR1, PTPN23, RELA, WASF2, DLGAP4, ATN1, POM121C, FOXP4, SRCAP, CTDNEP1, SF3B4, MYADM, PRKACA, PCBP1, SLC9A1, POLR2A, ZMIZ2, ELF4, CCNK, FBRSL1, RAB11B, PACS1, ARHGDIA, PXN, NCOR2,
NFIC, TGFB1, ZYX, SORBS3, SKI, ATXN2L, PCGF2, SLC7A1, EHD2, BCL9L, RIN3, RAVER1, ATF7, NUP214, PPDPF, TMEM214, SLC38A12, TGOLN2, CIZ1, PPARD, ZDHHC8, CYB5R3, ACTN4, PATL1, MGRN1,
ZMIZ1, RAD23A, CREBBP, CSK, ENTREP3, NCOA6, WIZ, BRD4, SYVN1, POM121, SF1, PTMS, SF3A1, NPRL3, CNOT3, CRTC2, PCBP2, SAMD4B, INF2, GORASP2, MICALL1, SCAMP2, PLBD2, MAP4, KDELR1,
CCDC92, ATP6V0C, MARCHF4, SRRM2, CLIP3, ANKRD52, FOSL1, CAMTA2, NFIX, MEF2D, CDC42EP1, PRR12, FOXJ2, RAB7A, ARHGAP23, RERE, MED15, CIC, PRMT2IP, ZNF865, PRR14, PLP2, SPRED2, RPL28, CREB3L2,
ZC3H18, BRPF3, FBRS, SRM, SUFU, WIPF1, ATF6B, PRCC, MAP2K3, UBALD1, SF3A2, SELENON, CMIP, LARP1, HNRNPUL1, SZRD1, SCAF1, CHERP, GSK3A, MTCL2, IQSEC1, GTSE1, LASP1, TMEM184B, TESK1,
DVL3, ERF, ENG, GNA12, UBAP2L, EFHD2, AKT1S1, TICAM1, KHSRP, ARAF, BCORL1, PAK4, BAG3, H2AX, DIAPH1, GLIS2, USP36, GAS2L1, NLGN2, PABPC1, MAPKAPK2, BACE1, CANT1, RAI1, SLC41A1,
RAB1B, SSC5D, TP53INP2, CLPTM1, TMEM109, MAPK7, MED25, RNF26, GPR137, HNRNPUL2-BSCL2, WDTC1, CCDC97, SCAF4, HNRNPD, TAF3, TMEM131, MARK2, LMF2, PAQR4, KMT2B, HCFC1, REXO1, CREB3L1, PEA15, TRIM8,
SMG7, KMT2D, MLLT1, RAB5C, PPP6R1, TBC1D13, MRTFA, ZFPM1, ZBTB7A, CDC25B, MKI67, MYPOP, FGFRL1, TUBB4B, TAGLN2, KLF16, WNK1, GNAI2, WBP11, CDK11B, LRFN3, PTPN18, TIMP2, TFE3, TFDP1,
TEX261, TYMS, XRCC1, PIP5K1C, PCNX3, BGN, ZNF592, MYO1C, FURIN, SEC16A, TNS1, SRRT, ADGRE5, RARA, ZNF384, SETD1A, PAK2, CSNK1D, EHD1, TAF6, CARM1, ORAI1, CD276, MDC1, MGAT1,
USB1, RNPEPL1, PRRC2A, RNF126, GRINA, MED16, PPP1R18, MBOAT7, HNRNPUL2, SCAMP4, SOX12, TUBA1C, CHAMP1, ACTN1, PIEZO1, PITPNA, CHMP1A, ARHGAP17, TTYH3, FXYD5, R3HDM1, C11orf68, SLC44A2, ULK1, SRPRA,
SERTAD2, SETD1B, TMEM127, C11orf24, ZDHHC18, SYDE1, DAG1, PPRC1, ZNF628, PPIL2, MYL9, GGA3, MAP7D1, ELK3, CD248, SIPA1L3, TUBG1, LRP10, ARID1A, PTBP1, ZNF580, SLC2A4RG, GNB1, MLXIP, ZC3H3,
RAPGEF1, ZDHHC5, HSPB6, ELK1, TACC3, AGPAT1, MEN1, AJM1, CLSTN1, TEX14BP, SMTN, TEDC1, COL1A1, ANKRD23, MARK4, TBC1D10B, RALY, RAC1, CASKIN2, SIRPA, ZNF777, BET1L, BCL3, REEP4, RHOA
